Organism: Mus musculus
Source: miEAA, GO Annotations indirect mature

microRNAs (13):
- mmu-miR-146a-5p
- mmu-miR-185-5p
- mmu-miR-1a-3p
- mmu-miR-200a-3p
- mmu-miR-203-5p
- mmu-miR-23b-3p
- mmu-miR-324-3p
- mmu-miR-363-3p
- mmu-miR-434-3p
- mmu-miR-680
- mmu-miR-690
- mmu-miR-7b-5p
- mmu-miR-9-5p

microRNA set: regulation of secondary heart field cardioblast proliferation (GO:0003266)
